A101D
Homo sapiens, Harmonizome dataset GDSC Cell Line Gene Expression Profiles

Set type: cell line
Association: gene-cell line associations by differential expression of gene across cell lines
Measurement: gene expression by microarray

High expression (342):
TRMT2A, CDK5, FASTK, CC2D1A, ADCK2, CADM3, PTENP1, RAMP3, YKT6, ANGPTL7, MPV17, UQCR11, ARHGEF11, NCK2, NDUFB2, NOL6, MOG, KRABD4, FBXO7, ACP5, ASPA, ABCB8, MRPL40, SLC13A3, NECAB3,
ATP6V0E2, LZTR1, MRPL4, CHPF2, ATP5PF, TRMU, ATP6V1F, POMGNT1, GPM6B, PKNOX2, COX5B, IMPDH1, TXN2, TOR1AIP2, UBE3C, POFUT2, MAP3K11, RXYLT1, ABHD17A, SERPINA5, AGK, SDC3, DDT, THAP7, NUCB1,
VARS1, EHD3, ASB9, QDPR, EXTL1, TRPM8, TSC22D4, MED8, SLC4A3, GAS7, OR7E37P, LYPLA2, ZNF280A, DCT, TRPV4, BCAS3, CTAG2, AP1B1, SAMM50, MED15, NDUFA13, HSBP1, ZNHIT1, IFT81, USP19,
SLC52A2, MDH2, S100B, ATP1B2, THOC5, UBE3B, SPON2, SYNGR1, FARSA, PSEN2, MOGS, INTS1, EXOSC4, CECR7, PREB, YIPF3, SCAMP3, METRN, TMPRSS5, GEMIN6, DNAH9, ADCY1, AP2S1, PES1, UBL5,
GPR137, UBXN6, ARFGAP1, ACSL6, EIF3I, MOCS1, WDR45, MKRN1, MRPS18A, SMPD1, RHOQ, RNASE1, FZD9, SRM, SKIC2, ATP8B2, TF, NDUFB7, GAGE7, PRKCSH, PPM1F, WDR46, ST3GAL4, KIAA0319L, ACKR1,
GAGE3, CHPF, UFD1, EIF3G, ZNF282, ACAD10, GGA1, CNP, PIH1D1, TCTA, PYCARD, NBL1, NDUFS7, GDF11, GNB1L, GNPTAB, PIGT, TAP2, CADM4, MREG, GMPPA, GPX3, SIRT6, REM1, TIMM13,
SLC4A2, SLC5A4, DXO, CASQ2, SH3PXD2A, AGPAT1, MRPS33, FAHD2A, ACP6, SERPINA3, DHDDS, UBE2G2, GSTK1, SLC25A1, RCN3, BCS1L, COL15A1, GALNT11, MRPL24, DNAJC11, SCARB1, HSPA12A, COLGALT1, RLBP1, MIA,
MRAS, IPO13, PLOD3, SND1, ALG3, EDEM2, WDR3, SHQ1, PPT2, DPH2, PLK3, KAT2B, PEX6, NFS1, MECR, RXRG, TRIB2, BAAT, TBX2, SNX10, NENF, ZNF358, MOSPD3, LDLRAP1, TWF2,
ATP5MF, TPM3, TMEM127, RHOT2, OR7E156P, PLA1A, GOLGA3, CUBN, TUSC2, AMPD2, TM9SF4, ADRM1, CSTB, PGM1, USF2, KCNC4, DPM3, PLXNB3, DDX49, COX6B1, CD63, UQCRH, FKBP9, PMM2, VPS39,
CCN3, CKAP4, ACSBG1, RTL8C, ZSWIM8, ADAM21, SLC5A3, ACADS, GSTT1, SOX10, BTBD2, ALKBH4, ABCF2, AKAP6, CD320, FBXL18, SNX17, ANAPC5, PEX16, PRELP, TIMP3, INTS11, NUFIP1, ATP5F1D, ATP5MC3,
HK1, MDH1, GBA3, SLC27A5, TOMM40, NRXN3, GPAA1, CYC1, BAALC, ZNF79, INPP5F, WDR13, PLEKHB1, COASY, KRR1, SYNM, POLR1B, PCDH12, SAA1, BICD1, SERPINE2, LONP2, APOBEC3C, PLEKHA4, SLC26A4,
APOC3, FIS1, TFPT, ACOT8, PC, ATP13A1, STK32B, KCNAB1, PFKM, TNFRSF14, ATP5ME, UQCRQ, MRM2, ST3GAL5, USP48, CSRP2, CLTCL1, STUB1, CITED1, LINC00339, HSPBP1, PGPEP1, HMOX2, OSTM1, SEMA3B,
ICAM1, TAFAZZIN, IFFO1, PDLIM4, TGDS, PPP4R2, MOSPD2, KLF9, CALU, OGDH, SMPD2, NAA10, SHROOM2, SRPX, S100A1, MLXIP, SGCD, TBXAS1, TMEM147, APOE, YIPF2, PRMT2, TUFM, PCSK7, COL16A1,
PRKAG1, TSPO, TMBIM4, ROPN1B, SLC25A11, CYP27A1, MLYCD, P2RX7, FASTKD4, DPM2, ZNF557, CLUH, HTT, KCTD14, DLEU1, TMEM161A, NDUFB8

Low expression (239):
ZNF93, FMR1, MAML1, KIF18A, EFL1, FOXP1, CHEK1, KDM3B, WDR41, AQR, ATAD2, ORC3, TAF15, ARL6IP1, PIK3CA, SAP30L, CASZ1, TAF7, SMCHD1, CKS1B, RFX7, TCEA1, HNRNPH3, RBMX, CTCF,
NUMB, ZC3H14, DCLRE1B, CNOT8, PPP2R5E, ELP4, PLAGL1, PRDM10, BCKDHB, CENPE, CYB5R4, RBM4B, LRIG2, MBTD1, CEP57, METTL4, HMGB3P1, CARF, STAT2, ZNHIT3, KMT5A, PSG1, CHUK, STRN3, H1-10,
DNAJA2, XPO1, RBM25, NR2C1, CEP43, ECPAS, H1-4, FUBP1, ZWILCH, OSGIN2, SYNCRIP, NUP153, PPWD1, SPAG5, SMC3, EXOSC9, PAK2, RBM22, DNAJC9, PHKB, CACNA1I, H3-3B, ARAP2, WAC, CNOT1,
H1-2, PHF3, HELLS, TLK1, KLF3, YY1, PLA2G1B, CDC6, SMC2, CRADD, PSMC3, RABEP1, NFATC3, CKAP5, TERF1, ZNF273, HMGB3, ARMC1, MATR3, CREBBP, HMGB2, PCNA, WDR44, RTN3, XIAP,
GNG3, ZCCHC10, NET1, MARCHF5, CDC42, HNRNPH1, WRN, CUL2, POLD3, OIP5, MIS12, TMPO, SLC25A28, KIF23, PPP2CA, ATXN7, DEK, MSH2, SLK, BRD7, IRAK1BP1, NEDD4, NUTF2, STIL, TNFAIP8,
ENY2, APC, GABPB2, PPM1A, PUM1, API5, GLE1, TOP2A, ASS1, HNRNPR, POLE3, CKS2, SLC25A40, KIF11, CDC73, CRLF3, H2BC8, RASA2, LSM3, HNRNPF, AZIN1, RORA, REEP1, TDP1, CEP76,
CNOT6, UIMC1, TAF2, PTEN, CAPRIN1, MLLT10, AOX1, PCLAF, DHX9, ABHD3, CDKN1B, DPY19L4, PRKRA, HAT1, SIRT1, THRB, UBE2B, KATNA1, NAP1L4, GINS4, BMP5, CMKLR2, NR2C2, PHIP, RSF1,
AUH, ECT2, CCKAR, THUMPD1, RP2, BPTF, TSPYL4, MARCHF7, NUP85, RBBP8, PHF7, ARHGAP11A, MRPL18, FBXO5, HECA, MBIP, EZR, ZNF107, DMRT1, RPP38, BAG4, ATF7IP, H3C4, GMNN, SMC4,
HYMAI, TENT4A, MRPL22, H2BC4, MED21, CFDP1, MGAT4C, WEE1, EIF4A2, HNRNPC, MTREX, LIG4, CPAP, ATP6V1C1, NOL11, PTPN2, TAF1A, SUMO4, OPRM1, RPS6KB1, KPNA5, SLC38A2, TIPIN, NDC1, SEPHS1,
ADORA1, POLR2G, DCK, DBF4B, FANCC, HNRNPDL, PSMG2, CCNF, CBX1, SMG1, TP53BP2, PSMA4, USP1, NUP155
